# DnaJ

Organism: Saccharomyces cerevisiae
Source: YeastEnrichr library Pfam Domains 2019
Set type: genes whose proteins contain a domain or belong to a family

Genes (19):
- JAC1 (J-type chaperone JAC1)
- APJ1 (Apj1p)
- CAJ1 (Caj1p)
- CWC23 (U2-type spliceosomal complex subunit CWC23)
- JEM1 (Jem1p)
- SIS1 (type II HSP40 co-chaperone SIS1)
- DJP1 (Djp1p)
- HLJ1 (type I HSP40 co-chaperone HLJ1)
- ERJ5 (Erj5p)
- XDJ1 (Xdj1p)
- SCJ1 (Scj1p)
- MDJ1 (Mdj1p)
- JJJ3 (Jjj3p)
- JJJ1 (Jjj1p)
- SEC63 (protein-transporting protein SEC63)
- YDJ1 (type I HSP40 co-chaperone YDJ1)
- ZUO1 (zuotin)
- JID1 (Jid1p)
- JJJ2 (Jjj2p)
